Organism: Macaca mulatta
Source: Gene Ontology annotations (part 2 of 2)
Aspect: cellular component
Further genes annotated only to more specific terms: 4699
Evidence codes: EXP inferred from experiment; IBA biological aspect of ancestor; IDA direct assay; IEA electronic annotation; IMP mutant phenotype; ISS sequence or structural similarity

Genes annotated directly: located in, IEA, continued:
F7HKL3, CD1D, A0A5F7ZY74, SFT2D1, POLB, BTNL8, MVK, ABCE1, NEUROD1, ERRFI1, CBLL1, ZNF598, SLC46A1, POU4F1, MID1IP1, A0A5F8AA36, ABCB4, TNNI3K, DARS2, DGKH, DIS3L, CLDN10, A0A5F8A7I8, CHERP, NAAA,
IFT27, LYN, IMP3, A0A5F8A2C5, USH1G, POLR1C, DTX1, YIPF5, CAND1, PDGFRB, STAP2, FAM20A, ACO1, GPT2, LSM3, SNTG1, HPRT1, A0A1D5QVF7, PLCH2, UBE2O, ATXN10, ERMN, DYNC2I2, OGT, EIF3M,
FBXO47, IL1R2, PRDX4, YTHDF2, DCP1B, RAB11A, A0A5F8AAJ7, SYK, SH3GLB2, NGLY1, RAPGEF6, RHBDF2, SYNE1, NOX1, F6PM91, MADD, PDZD2, PDCD2, MCM2, HNRNPD, PF4, TRIB1, PIP5KL1, ABHD5, NFE2L2,
DVL3, SPACA9, CYFIP2, SRP19, RPE65, MAPRE1, NOS1, ERLIN2, SMCR8, TKTL2, ISG15, RDH8, PDCD2L, CALCOCO2, VTA1, SNX1, METTL2A, KHDRBS1, SIMC1, NUMA1, ACTR2, IL1RAPL1, TNRC6B, DNAH3, A0A5F7ZTN5,
DAG1, A0A5F7ZSL0, PRSS33, ZNF35, PLEKHA4, SLF1, DCAF4L1, SH3BP1, DGKI, PSAPL1, SACK1A, AFMID, MYCBPAP, BABAM2, GABBR1, OTULINL, RRM2B, FAM20B, ENTHD1, PSMC3, PARD6B, XBP1, KPNA7, A0A5F7ZUY3, RNF122,
SNX6, MAST3, RCHY1, DYRK1A, FOXO6, TPH1, TRIM36, FBXW5, TOE1, TOR1A, BFSP2, ERCC6L2, GEMIN6, CCDC8, PLCL2, HHEX, A0A5F7ZIT5, COPG2, DCX, SLFN14, NEIL2, CSH1, LOC712203, SFTPB, NDFIP1,
ARHGAP33, SGIP1, PRKD1, EMC6, AXIN2, CIP2A, DNAJB2, SERPINB13, VPS25, CRYL1, WDFY3, A0A1D5QKP7, EPAS1, GLI3, TANGO2, SMAD2, LOC106994543, RIC8B, CDA, SLCO2A1, DIXDC1, MPP4, LAMB1, ATP5F1A, CACNB3,
IFIT3, TXNL1, SEC31A, A0A5F8A9S7, PRKCQ, TLR2, RASEF, FBXO45, GTF2I, ABHD13, F7FDU7, HYPK, RAPGEF1, ELP6, LURAP1, PICK1, LRBA, GHV, RAVER2, ZFPM2, AMOTL2, ARNT, PSMB11, LOC114669853, PABPC3,
ALDH1L2, BTBD3, SNPH, ARFGAP3, LOC705696, MRPL33, ABLIM3, FBXL4, IRF1, DDN, ACAP2, ARMC8, PDPK1, ERGIC3, LANCL1, IRF8, OLA1, SNX2, RBMS3, VCPIP1, ARHGDIG, RBM42, DNALI1, TNIP1, CTU1,
PIWIL4, PPP2R3C, JRK, A0A5F8AJ13, EXD1, PEBP1, FPGT, DNAJC2, ABLIM2, PIP5K1C, CELF1, PEA15, RBM8A, NPL, SACS, CFAP410, LMOD3, BUB1B, EDARADD, G7N316, CDC42, RPL38, MACIR, RAPGEF4, LARS1,
UBD, SYT11, ARHGAP5, PSMC6, PLOD2, LOC699556, ICA1L, CHMP4B, SEPTIN4, ADM, RAB11B, TBCA, MLXIPL, FRMD4B, RABGAP1, KNL1, PHB2, ADAM8, ACAP1, ADI1, RLBP1, MYH7, SYNC, FAM174C, USP40,
ALOX5, ACE2, SAMD4A, G6PD, ZNF540, CDK5RAP3, PPP1R13B, APEH, RAD51, BAG6, M1AP, DDB1, ATXN7L3B, GSX2, FST, RBM14, QTRT2, STARD4, PKN2, GTPBP1, RAB24, PHAX, SNRPF, C12orf5, USP26,
EGR3, SNX9, SPRR1B, THEM4, A0A5F7ZQ74, ZNF703, KITLG

Genes annotated directly: located in, IEA | is active in, IBA (478):
MX2, CAPN2, CARS1, MTG1, MYH14, RARS1, UBA1, NT5C3A, RNF167, CDK16, HNRNPK, PCBP4, PIM2, NOSTRIN, TGFBRAP1, BIRC3, YAP1, YWHAB, CIT, APBB1, HECW1, AHNAK, CAMK1, ASPSCR1, CCDC88A,
NCK1, ACOT11, GLUL, MAPK8IP2, EPS15L1, TIRAP, HERC1, MAP3K12, ATG4D, DAB2, ARHGEF1, MSI1, TRIM27, DUS2, RNPS1, MINK1, ARPP19, CASP6, MAP3K20, ARRDC3, ATE1, SHOC2, NUDC, NDRG4, STAT2,
GPCPD1, CCND1, ELAVL4, DCTN2, ADAD2, RABGGTA, DOCK2, TRIM21, FARS2, NDRG2, FRMPD2, RARS2, NCF4, NAA15, FUBP3, GRAP2, CDC42EP1, DYRK4, WNK1, MCF2L, MYH10, ATG4C, IDO2, MPV17L2, FBXO32,
HACE1, PLAA, NEDD4L, STMN3, VRK2, FGF1, ANKS6, PTP4A2, DICER1, PQBP1, JUP, SPAST, WNK2, DCUN1D1, CAPRIN1, RBFOX1, MAPKAPK5, KLHDC3, CAPN1, PPP1R1B, TARBP2, RGCC, SYNJ1, SASH3, ADAP1,
STK24, UBAP2L, PPP1R12B, IMPDH2, LRRC1, BLMH, GGNBP2, PTPA, VIPAS39, CPEB4, GSTT1, DRG2, SDCBP, ANK1, ITSN2, FBXO44, SORBS1, TES, GNPDA1, HDAC6, VRK3, GAS7, CDK4, RSRC1, DNAJC21,
ARL1, MAPK4, TRIM6, LOC696048, OSCP1, PITPNC1, SERPINB9, NSMF, DYNLRB1, CDC42BPA, HOMER2, LIMK2, MYH9, ADAR, MBNL3, ARHGEF10L, VRK1, DOCK3, ZMYND8, CMAH, CBS, AFG1L, MROH8, ARHGAP19, PTPN12,
PTPN11, SIK1, TRIM17, CDK6, PSTPIP1, PIK3CA, TRIM68, AGO4, STK11, RNF144B, PLK5, GSTO2, PITPNA, SERTAD2, KIF3B, UBXN6, MDM2, GYG2, ARIH2, UCKL1, TAOK1, STK39, ACTB, RITA1, MBNL1,
XIAP, STAT6, UBE4A, TRMT5, PDE6D, FTSJ1, UCHL5, MTMR7, YTHDF3, NLRP11, BRAP, SMAP1, ITCH, BTBD10, PLEKHA1, AKT2, CDC42BPB, GNAI1, PLCH1, FBXO6, PLCB1, APBB2, CLIC1, NUDT1, KLHL31,
CDIN1, CAPRIN2, NDRG3, CSNK1E, CCNG2, PRXL2A, IRAK1, DCAF8, WDR6, MAPK8IP1, GNPDA2, XPO7, DNAAF2, NECAB2, JMJD6, CRTC1, TRMT11, PRKAB1, LOC693602, LNX1, PPP1CC, TAOK3, UBE2D1, GYG1, DYNLRB2,
DAPK1, PADI4, WDR20, PTPN3, KIF13A, MYO1A, LMLN, UPF2, TPD52L1, ANXA1, HOOK3, RMND5B, FBXL15, NEDD4, MAEA, PTPN4, SNCB, ARHGAP1, STAT4, NAA16, MBNL2, CFAP418, VASH2, TTC12, UBE2K,
CDC42BPG, PARK7, PALMD, FGD1, SWAP70, DAB1, BYSL, FBXO9, KIF13B, DES, OPTN, DUSP16, FBXO17, KLHL2, DZIP1, TIA1, LGALS3, IKBKG, PIM3, CFLAR, BNIP2, SHTN1, HLCS, BTG3, GNAI2,
AGAP2, IMPA1, TRAF4, STK11IP, ADSS1, STYX, UBAP2, SLA, RMND5A, PLEKHH2, BAP1, DLEC1, DNMBP, NLRP14, PXMP2, NMD3, FARSA, LMCD1, MTMR4, UPF3B, NLRP2, ARHGAP15, ARRB2, PXK, AGBL5,
MROH1, GARS1, PLCB2, GSTO1, OGFOD1, NADSYN1, DUSP29, SIAH1, STXBP5, EIF2AK4, LOC693908, HEXIM2, PTPN22, SH3PXD2B, NUDT3, RPS6KB2, PIK3C2B, DAZAP1, EHD2, MYO18A, STMN2, MYO1C, CRTC2, HAAO, PLCD1,
RIGI, CSNK1G1, HSPB6, INTS3, CPEB3, STK36, PI4KA, TBC1D13, SEC14L1, UBA5, MOB2, DZIP3, HERC4, STK26, LHPP, CRTC3, DMPK, DACT1, PAK1, ANXA6, CALM1, FBXO10, BCAR1, OPHN1, TNPO1,
ATG7, HSPB1, FBXO40, AAMDC, MYO5B, DAZL, TRIP6, RPS6KA2, WWP2, CAMKK2, SERPINB6, SCEL, CPEB2, NARS1, CIAPIN1, CDC42EP3, PID1, CAPN3, STXBP5L, NLRP9, UBASH3A, TARS1, SLX1A, ZPR1, ARHGEF12,
SEC14L5, CTNNB1, DNAJC9, CELF6, TNPO2, NELL1, SART3, PHYHIPL, ANXA3, LLGL2, SMOX, MTMR2, DNPEP, NKD1, ROCK1, PIH1D1, KCTD20, OTUD7A, CLUH, NIF3L1, MTMR12, EIF5B, STAT5B, LIMK1, RWDD1,
BIRC2, MKLN1, ERI1, NEDD1, TUBB, NLRP12, STK25, ZMYND19, SBF2, ALDH3A1, ARAP2, MOCS3, PADI2, KANK1, KALRN, RGS22, NRBP1, PITHD1, APBB3, PIK3CD, SRPK2, FBXO2, SIK2, APIP, BEX4,
NUMBL, TBCE, TNFAIP3, PAFAH1B2, KARS1, MTMR6, ACOT12, AIFM2, ARVCF, STK3, XPOT, IMPDH1, OSGEP, SUFU, AFG2A, KIF5B, TP53I13, HUWE1, NT5C3B, RIPOR1, GFAP, ARF6, ARAP1, ARHGEF10, HIF1AN,
ELP4, ATG4A, DTD1, MSI2, CNP, DHX30, RBFOX2, ARL4C, AK1, SH3PXD2A, STARD9, IRAK4, TIAL1, CSNK1G2, MYLK, PAFAH1B1, KIF16B, FKBP6, PPP1R12A, KHSRP, METAP2, BAALC, KEAP1, SKAP1, FNDC3A,
BIRC7, EIF4ENIF1, DDIT3

Genes annotated directly: is active in, IBA (904):
ZYX, CCDC78, DUSP4, FGF9, INPP5B, LOC678691, BIRC5, KLHL5, STK10, CBWD3, MYL7, GAMT, LOC694628, NRIP3, MARCHF1, LOC114680148, ARF3, APOBEC3B, BNIPL, PLAAT5, FTH1, APBA2, MYLK4, NME3, NMRK1,
AGBL3, PPP1R1A, ARF1, SYNE3, EVPL, MC3R, A0A5F7ZSP5, PDPR, GRAP, ETNK1, SRSF6, GLMN, HSPA14, A0A1D5QX81, CHKB, GNB4, FGF19, MYO5C, MAPK13, PKIA, GUK1, ATP5IF1, MIOS, MAPKAPK3, ARL5B,
MARCKSL1, LOC703642, CACTIN, CARHSP1, ANXA9, EGLN2, FGF23, FRY, RASD1, A0A5F7ZZA2, A0A5F7ZNA4, DYNLT2, NUMB, GRK1, A0A1D5QAJ9, PUS3, APOBEC3A, ASB15, ARHGAP8, FGF12, STK33, PSPH, DLGAP5, CDK2AP1, PITPNM1,
ITPK1, ELAVL2, PCMT1, CMYA5, MYL9, GRK6, CSNK1A1L, LOC715687, AKT1S1, LOC720054, CTNND2, ARPP21, KIF12, CSRP2, BPNT1, HSH2D, ARRDC4, AGBL2, SRSF12, KHDC1, TREX1, CAT, STMN1, KCTD5, SRSF10,
CYP2C8, LRRC75A, TRIM54, GNAT1, AKAP12, PCYT2, KLHL11, CSNK1A1, DCTD, A0A5F8A7R5, SEC14L2, MYO7B, PRRC1, TRIM44, ARHGEF7, CARD10, CST3, LOC114675607, TUBAL3, DEF6, KLC3, NAPEPLD, KIF1B, KLHL35, APBA1,
FGD3, CPS1, ANKIB1, AK2, LOC722781, SPOPL, KIF7, CASP4, UBR2, CLPB, DNM1, A0A5F7ZLK1, CNR2, CHAC1, KIF21A, LOC709412, A0A5F8ABP8, CAPN10, NLRP13, KY, HSD3B1, CMPK2, A0A5F7ZAM3, RGS11, DCAF5,
CDK15, LGALS12, CYP2A23, MYH4, OAZ1, IRAK2, RECQL5, AGFG2, RNF19A, PITPNB, A0A1D5QFY2, TPD52, EXD2, RPS6KA1, GNB3, GRK7, LOC722779, PPP1R7, FRZB, KIAA1217, CYP2D6, CDV3, PRC1, CYP2A24, LOC709273,
KIF25, LOC715623, MTHFSD, CDK18, F6QJ34, NOVA2, AK3, GALT, FGF13, STOX2, PKIB, MKNK2, A0A1I7Q488, LOC710110, S1PR5, LMNTD1, ACTL8, ODC1, ARF4, GNB2, PKIG, PFN2, LIX1L, EEF1G, CPEB1,
KHDC1L, SSH3, MROH9, KLHL3, SRSF1, KANK3, CAPN14, ARHGEF6, CCNI, POLG2, MSRB3, KIFC2, MAPKAP1, TYW3, ARHGAP28, CHAT, LOC709619, CDK2AP2, TEX26, MYL11, PRKAG1, ARHGEF25, OPA1, CSDC2, NNAT,
KLHL18, POMP, RCBTB2, A0A5F8ABS2, RNF146, ACRV1, TAOK2, A0A5F8A269, CDC14C, CAPN5, PFDN6, MYH13, UBE2G2, MAPK14, MAP4K4, SULT6B1, MYL5, FTHL17, KIF1C, CARTPT, ADAT2, PFDN5, CDK7, HNRNPM, FGGY,
UBE2A, PRPSAP1, LRRC61, MAP3K9, UBE2L6, CAMK2B, DTYMK, ETNK2, APOBEC2, DAPK3, A0A1D5R8D2, MACF1, FRAT2, RNF19B, CHAC2, KBTBD12, ISOC1, A0A5F8ATV9, ACADM, RCAN2, SKI, SNRPN, MYH7B, MDH2, ARPC2,
BTG4, FGF2, FGF21, TRIM40, ACSS2, NLRP7, CCDC88B, MAPK8IP3, UNC45A, S100A10, A0A5F7ZI87, A0A1D5R147, FOXRED1, PRPS2, RPS6KA6, KLC1, KBTBD3, PRKRA, IP6K2, CCDC50, FTMT, ARL5A, RMDN1, FGF6, PLAAT3,
CAPN12, SGK2, FGF16, PHF24, NLRP8, VBP1, ELAVL3, DUSP19, RMDN3, S1PR3, AASS, EIF2AK3, DUSP13B, GYS2, ADAD1, HDDC2, F7GWL3, UBR3, GNAQ, RNF150, PDIK1L, DNAJB6, BLM, KLHL4, PTAR1,
MPV17, PABIR3, RNF149, LOC716081, PDCL3, MSRB2, A0A5F7ZPL9, BTBD9, KLHL21, LOC704010, RILPL2, SNRK, KIF21B, DRC9, KIF22, GNAO1, DDHD2, A0A5F7ZA02, HENMT1, CYB5R4, ZCCHC13, SEC14L3, ACTG1, RMDN2, LOC693699,
GPR6, HERC6, ARRDC5, A0A1D5RI02, H9H3J4, CCR5, FRYL, CYP2U1, SH2D6, KLHL27, MOB3B, GPR119, CILK1, DCLK2, MC4R, A0A1D5QC84, FHOD3, NEU4, ARG2, MYO1F, F7FL02, LIX1, DCUN1D5, MT2A, AGFG1,
UFC1, FGF18, F6SLK3, NTMT2, KIF2B, A0A5F8A332, LIMS2, LOC114674464, CCNA1, FCHO2, A0A1D5Q1A7, CHKA, MAP3K11, CA7, ARHGAP12, CAMK2D, MDH1B, VPS39, LIN28B, FGF3, KIF3A, PPCS, MYO1D, ZNRF2, PTPN2,
FAM136A, FGF20, TESK2, SERPINB8, MTIF2, KLHL38, CSAD, CA13, SPATA2L, A0A5F8ABQ2, KLHL17, PIK3C2G, PNPLA1, UGP2, UBA2, NEU1, STK16, GNAZ, DENND11, EPG5, KLHL8, ALDH3B2, RCAN3, PKLR, AK4,
KIF9, SPX, A0A1D5RJ78, HSPE1, LOC706634, GNA15, CAPN15, DMGDH, PARVG, CCNJ, STT3A, PPP2R1A, AK7, NME1, KIF19, KLC4, MYL12B, PATJ, RECQL, LOC106995530, CDK14, UBR1, CA5A, DYNLT5, PPP6C,
PDCL2, ZFAND2B, F6S052, LOC716637, TK2, PLK1, ACTBL2, SUCO, GRTP1, CPOX, GATD1, BRINP3, GTPBP3, MCF2L2, SRSF5, A0A5F8A4Z4, PABIR2, KLHL29, UCK1, EIF1AX, RBFOX3, GHDC, AKAP3, NDUFA10, ALDH3A2,
TUBB2B, S1PR2, PAIP2B, CCNE2, A0A5F8A7I1, MAP3K21, ANXA7, CDKN3, AZIN2, SGK1, AKAP4, PRPH, A0A1D5RCW3, MAK, ITPKA, LOC715953, FGF5, CAST, MARCHF8, HSPA1L, PUM2, AKR7A2, SPATA33, STYXL2, MYL10,
UXS1, CCNJL, FGF4, HUNK, ACBD5, ARHGAP9, RFFL, DCK, SAE1, ARRDC1, STMND1, LOC114675571, LOC700564, NEFM, NTMT1, C7H15orf40, BMP2K, BSDC1, AVL9, KIFC1, SEC14L4, NEU2, NACAD, PRPS1L1, OCM,
F6Z1B3, HSPA13, ACAD11, TLN1, UBE2R2, KIF6, CAP2, NPM3, SLC25A16, DDX17, MYH15, CMTR1, UBE2I, TEX19, ATG4B, DNM2, CYP2S1, HAUS8, A0A5F8A479, MROH6, PPP4R2, A0A5F7ZKQ4, DUSP5, ADIG, STMN4,
CCRL2, WARS1, LOC708874, KIF27, GNB1, SARDH, CDC14A, CCR1, A0A5F8A4X9, TASP1, THNSL1, SCAF8, HASPIN, KIF15, KLC2, WRN, APOD, CYP2J2, CYP2W1, DCAF6, PBLD, CYP2C76, UBE2L5, SYNJ2, LOC713189,
AGBL1, A0A1D5R1M9, LOC715996, MYO19, LORICRIN, LOC709712, ARHGAP40, GPR3, LRRC39, EIF1AY, SH2D7, VWA8, CAMK2G, KLHL40, LOC705256, ACAD10, KSR1, MAP4K1, MYL2, CARS2, ASB2, GNB5, NPPB, GAB3, CFL2,
CA5B, RNF115, DYNLT2B, PRKAG2, LOC719662, FGF22, GPHN, LPAR3, A0A5F7ZH34, RPS6KA3, DNM3, ARL14, FCHO1, PSKH2, RGS6, CDH3, LGSN, KIF20A, TPD52L2, AZIN1, MYG1, HSPA9, OAZ2, RASSF3, MARF1,
DCAF8L2, SENP6, CASP9, PITPNM2, KIF2C, MC1R, ACTE1, CAMKV, DOCK4, RPGR, LOC710798, MKNK1, SMPD3, FANCD2OS, CAPN13, DDHD1, FGF14, CYP2C19, MAP4K3, ARAF, MC5R, GNA14, LOC721827, PIH1D2, PFDN1,
PTPDC1, A0A1D5QZ85, LPAR2, PYM1, ESPL1, LOC114676216, CAPN9, CNR1, WHAMM, LOC700393, GAK, FLACC1, RILPL1, PPP1R16B, LOC699403, GAB4, S100G, UBE2G1, CDC14B, KIF1A, GNAT2, PI4KB, NEU3, SRSF4, A0A5F8A118,
A0A5F8AC01, GTPBP6, HPS5, PRKAG3, TOB2, CYP2G2, A0A5F8A4L4, CCNG1, TRMT9B, BTG2, PHKG1, S1PR1, MOB3C, LOC678688, GADL1, MAPK12, ANKRD66, CCR3, RPIA, SPHKAP, CCNB3, KLHL28, S100A8, DCLK3, TUBB6,
MOB3A, ADARB1, SH2D2A, DHPS, CASP5, DPH7, WDTC1, ACBD4, BORA, ARRDC2, CSRP3, BRINP2, CAMK2A, CALML5, PPP2R1B, MYEF2, NEDD9, UBE2D3, SFTPC, F7EGV7, WDR7, IPMK, A0A5F8ABZ3, IVNS1ABP, PERM1,
DUSP23, RSPRY1, ULK2, VCL, AKAP11, FIGN, LOC714943, PPP1R1C, UBE2U, ISCA1, FGF11, GBE1, VAV3, KBTBD8, DDX60L, TLN2, CCNI2, FBXO25, ALKBH1, ARL11, CCNF, A0A5F8AGB5, EFS, PRPS1, NOVA1,
SNCG, PPP4R1, A0A5F8AGT0, LOC100425959, NACA, PPP1CB, FERRY3, A0A1D5Q2E8, GSTT2B, MAPK11, PARVB, PARP15, CCIN, DYNLT3, ADARB2, PALD1, NOXO1, F7FN09, PHKG2, SKOR1, FGD4, SCGB1A1, PGP, DZIP1L, CTH,
PIK3C3, CCNE1, UBE2L3, SKIL, NMRK2, CDK3, NELL2, ALDH3B1, ADCY10, DUSP2, RNF13, CST8, ARHGEF17, ARHGAP39, CDCA4, UBE2W, LIMS1, H9H2Q7, RGS7, C7H15orf62, HDHD2, LOC707011, LRGUK, FGF10, PITPNM3,
MAP4K2, PCF11, DMAC2L, LRRC59, MAGI3, KLHL30, CST5, DNAJC6, PAK5, ARL3, DDI1, CDC34, KIF23, DST, GLCCI1, PFN3, RPS6KA4, DCP2, PCP4, PSMD14, DACT2, PSAT1, CAPN6, AGA, F6U839,
MT4, FSCN2, SYAP1, QTMAN, UBA3, GPN2, LOC100427847, PSKH1, QTGAL, MYH3, HMBS, KNTC1, RGS9, ANXA5, DNAJB7, CSNK2B, TUBG2, FHOD1, ZAR1, ANXA10, TBKBP1, RNF128, FGF8, TIPE3, ZFAND1,
APBA3, UCK2, LRRC30, FGD6, PP2D1, FEZ2, NAGA, GNAL, INA, LOC709451, LOC698692, F6ZX38, CYP2R1, LOC709254, ZC3H14, KLHL23, LRRC8A, DYNLT1, TXNRD2, GPR12, PARG, LOC705671, CHEK2, LRRIQ4, PVALB,
CYP2C18, LPAR1, RNF215, F7H1L5, HDC, MYO1H, FGF7, ANXA13, DECR2, CYP2B6, TSEN2, TPRG1L, MYO15A, CIROP, FGD5, PLAAT4, CYP2A29, FBXO3, A0A5F7ZYR7, LOC114669927, MYO1G, F6Y253, CYP2E1, KIF14, PAK6,
CDK17, UBE2J2, LOC114675532, PPP1R11

Genes annotated directly: located in, IEA | is active in, IEA (45):
NEURL3, JOSD2, PSMB2, PSMB4, BLVRB, SMAD6, TRIM45, RASA1, VPS54, SMYD5, MAP3K7, PSMA2, MAP3K8, RBX1, FBXW8, AARS1, DHX16, PSMB5, PSMA6, RNF2, PSMA5, PSMB7, RNF7, TRIM14, TNIP2,
PSMA4, KPNA2, PSMA7, ZAP70, WDR48, PSMB6, GMEB1, FRK, KPNA4, BTK, PAN3, ATG3, KLHDC10, EP300, PSMA1, CASP8, LATS2, USP25, TSSC4, STRN4

Genes annotated directly: is active in, IBA | located in, IEA (757):
A0A1D5QKR8, A0A1D5QMG0, A0A1D5QUX7, A0A1D5R0P1, A0A1D5R818, A0A1D5RGM0, A0A5F8A759, A0A5F8AA59, A0A5F8AD37, A0A5F8AH36, ABHD14B, ABTB1, ACOT7, ACSBG1, ACSBG2, ACTL7A, ACTL7B, ACTR5, ADAP2, ADAT3, ADGRV1, ADSS2, AGO1, AGO3, AGTPBP1,
AHNAK2, AHSP, AICDA, AIRIM, AK5, AK8, AK9, AKT1, ALKBH8, ALS2, ALS2CL, ANKLE1, ANKRD37, ANKRD54, ANXA11, ANXA4, APOBEC1, ARAP3, ARF5, ARG1, ARHGAP18, ARHGAP27, ARHGAP29, ARHGAP4, ARHGEF11,
ARHGEF37, ARHGEF38, ARHGEF5, ARIH1, ARL2, ARL4A, ARL4D, ARRB1, ASRGL1, ATCAY, ATM, ATXN7, AXDND1, AZI2, BAG1, BAG3, BAG4, BAG5, BASP1, BDH2, BEND5, BEX1, BEX3, BFSP1, BICC1,
BLNK, BOLL, BRAF, BRINP1, BSPRY, BTG1, BZW1, BZW2, C15H9orf50, C1H1orf116, C2H3orf22, CA2, CA3, CA8, CABYR, CAD, CALML3, CALML6, CAMK1D, CAMK1G, CAMK4, CAP1, CAPN8, CARD11, CARD14,
CARD9, CASP10, CASP2, CASP7, CASS4, CAVIN1, CAVIN2, CAVIN3, CCDC172, CCDC184, CCDC88C, CCNA2, CCNB1, CCNB2, CCND3, CCNO, CCR2, CD2AP, CD74, CDADC1, CDC123, CDC16, CDC25A, CDC25B, CDC25C,
CDC27, CDC42EP4, CDC7, CDH1, CDH2, CDK5, CDK5R1, CDK5R2, CDKN1B, CDKN1C, CDKN2C, CELF2, CELF3, CELF4, CELF5, CEP192, CERKL, CFAP65, CHODL, CHUK, CIB1, CIB2, CLIC2, CLIC3, CLIC4,
CLMN, CLNK, CMPK1, CMTR2, CNBP, CNEP1R1, COPS5, CRADD, CRK, CRY1, CRY2, CRYAB, CRYM, CSNK1G3, CST11, CTHRC1, CTNND1, CTPS1, CTPS2, DACT3, DAPK2, DCUN1D3, DDC, DDIAS, DDX60,
DGUOK, DHX36, DHX58, DISP3, DNAAF11, DNAAF6, DNAJC12, DND1, DNM1L, DNMT3A, DNMT3L, DOCK1, DOCK5, DPP3, DPPA5, DRG1, DSP, DSTN, DTD2, DUSP1, DUSP10, DUSP18, DUSP21, DUSP26, DUSP6,
DUSP7, DUSP8, DUSP9, DYNLT4, DYRK2, DYRK3, ECPAS, EEF1AKMT2, EFCAB9, EGLN1, EGLN3, EHD3, EHD4, EIF2AK1, EIF2AK2, ELAVL1, ELP3, ENC1, ENDOU, EPM2A, EPRS1, EPS15, F6TCP3, F6UJ19, F6V1R9,
F7DC82, F7DWN8, F7G164, FAM193B, FAM89B, FBP2, FBXO11, FBXO38, FBXO48, FBXO5, FBXW7, FEZ1, FGD2, FHIT, FIGNL1, FPGS, FRAT1, FSCN1, FSCN3, FTL, GAB1, GAB2, GAD1, GAD2, GADD45A,
GADD45B, GADD45G, GAN, GAP43, GCH1, GCHFR, GDPGP1, GLA, GLE1, GLYCTK, GMPPA, GMPPB, GNA11, GNA12, GNAI3, GNAT3, GRB14, GRB2, GRK5, GSKIP, GSTCD, GSTT4, GYS1, HABP4, HDAC10,
HDAC4, HDAC5, HDAC7, HDAC9, HEBP2, HECW2, HERC3, HERC5, HEXIM1, HINT1, HINT2, HIPK1, HIPK2, HIPK3, HIPK4, HOMER3, HOOK1, HOOK2, HPS3, HSPA5, HSPB2, HSPB3, HSPB7, IBTK, IDO1,
IFT20, IGF2BP1, IGF2BP2, IGF2BP3, IGHMBP2, IKBKE, ILK, IMPA2, IMPACT, INCA1, INTU, IP6K1, IP6K3, IPO5, IRAK3, ISCU, ISYNA1, ITPKB, ITPKC, ITSN1, JMJD4, JMY, JTB, KANK2, KANK4,
KATNA1, KATNAL1, KATNAL2, KBTBD2, KBTBD7, KCTD11, KCTD17, KIAA1191, KIF18A, KIF18B, KIF20B, KIF2A, KIF3C, KIF5A, KIF5C, KLHL1, KLHL10, KLHL20, KLHL41, KLHL7, KSR2, KYNU, LAP3, LCP1, LCP2,
LGALS8, LGMN, LLGL1, LOC100271729, LOC100427155, LOC106993426, LOC106994967, LOC106995677, LOC114669765, LOC693283, LOC694289, LOC695267, LOC695959, LOC698764, LOC699679, LOC701920, LOC703832, LOC705507, LOC709988, LOC712294, LOC713693, LOC717978, LOC718749, LOC721718, LRCH1,
LRRC14, LRRC8B, LRRC8C, LRRC8D, LRRC8E, LZTFL1, MAB21L2, MACC1, MAGI1, MAP3K10, MAP3K13, MAP4K5, MAPK1, MAPK10, MAPK15, MAPK6, MAPK7, MAPK8, MAPKAPK2, MAPKBP1, MARCKS, MARK1, MARK2, MARK3, MARK4,
MCC, MCF2, MCM3AP, MDFIC, MDH1, MEDAG, MEFV, MEIOC, METTL23, MIB1, MIB2, MID1, MKKS, MLF1, MLF2, MLKL, MMAA, MMACHC, MMUT, MOK, MOS, MPDZ, MROH2A, MROH2B, MROH5,
MROH7, MSMP, MSTO1, MT1F, MT1X, MT3, MTHFS, MTM1, MTMR10, MTMR11, MTMR3, MTMR8, MTMR9, MTOR, MTPN, MTURN, MVP, MYH11, MYLK2, MYO18B, MYO1E, MYO5A, MYO6, MYO7A, NAA25,
NAA80, NCCRP1, NCF1, NCK2, NDRG1, NECAB1, NECAB3, NEFL, NFKBIE, NKD2, NLK, NLRP10, NLRP6, NMI, NPEPL1, NPM1, NPPA, NR0B2, NRBP2, NRIP2, NSUN2, NUDT10, NUDT4, OAZ3, OCRL,
ODAD4, ODAM, OTUD7B, OTULIN, PABPN1L, PACSIN1, PACSIN3, PADI1, PADI3, PADI6, PAFAH1B3, PAIP2, PAK2, PARP10, PARP14, PARP9, PARVA, PASK, PAWR, PCBP1, PCBP2, PCMTD1, PCMTD2, PDCL, PER2,
PER3, PFAS, PFDN4, PFN1, PHLPP1, PHLPP2, PHYHIP, PIK3C2A, PIK3CG, PIM1, PJA1, PJA2, PJVK, PKMYT1, PKP1, PKP2, PKP3, PLAAT1, PLEKHA2, PLK2, PLK3, PLS1, PNCK, PPL, PPP1R12C,
PPP3CB, PPP3CC, PPP4C, PRDX5, PRICKLE2, PRKAA1, PRKAA2, PRKAB2, PRKN, PRR11, PRUNE1, PRUNE2, PRX, PSTPIP2, PTGS1, PTGS2, PTP4A1, PTP4A3, PTPN1, PTPN13, PTPN18, PTTG1IP, PUM1, PUS10, QDPR,
RAN, RANBP10, RANBP17, RANBP9, RASSF2, RBPMS2, RCAN1, RCBTB1, RCC1, REPS1, REPS2, RFPL1, RFPL4A, RGN, RGS12, RGS14, RHOBTB3, RIMKLA, RIMKLB, RIPK1, RIPK2, RIPK4, RNF111, RNF123, RNF126,
RNF135, RNF14, RNF144A, RNF182, RNF217, RNF34, ROPN1, ROPN1B, ROPN1L, RPRM, RPS6KA5, RPTOR, RSAD1, RTP3, RTP4, RUFY1, RUFY2, S100A11, S100A12, S100A9, S100B, S100P, SACK1B, SAMD9, SAMD9L,
SAMSN1, SBF1, SDCBP2, SEC23IP, SEPHS1, SERBP1, SERTAD1, SFN, SFRP4, SH2D4A, SH3BP4, SHQ1, SIAH2, SIAH3, SIK3, SKAP2, SKOR2, SLBP, SLK, SMAP2, SMURF1, SMYD4, SNRPB, SORBS3, SPA17,
SPAG9, SPATA2, SPATA24, SPEM1, SPG11, SPMIP9, SRARP, SRCIN1, SRPK1, SRPK3, SRR, SRRD, SSH1, SSH2, STAT3, STAT5A, STK35, STOX1, STUB1, SULT1B1, SULT1C2, SULT1C3, SULT1C4, SULT1E1, SULT2A1,
SULT2B1, SULT4A1, TAF9, TBC1D2, TBC1D2B, TBCC, TBK1, TDP2, TDRD9, TESC, TESK1, TGM6, TH, THEMIS, THEMIS2, TIFA, TIPE1, TIPE2, TNIK, TNKS, TOB1, TOLLIP, TRAF1, TRAF3, TRIM10,
TRIM11, TRIM13, TRIM22, TRIM32, TRIM35, TRIM38, TRIM39, TRIM4, TRIM50, TRIM55, TRIM58, TRIM60, TRIM62, TRIM63, TRIM67, TRIM69, TRIM7, TRIM77, TRIM9, TRIML1, TRIML2, TRIO, TRMT112, TSACC, TSN,
TSNAX, TSNAXIP1, TSR3, TSTD1, TTBK1, TTBK2, TTC17, TTI1, TTLL12, TUBB1, TUBB3, TUBB4A, TUBD1, TUBE1, TXNDC9, TXNIP, TXNRD1, TYW2, UBA6, UBASH3B, UBE2B, UBXN1, UCHL1, UFM1, ULK3,
UNC45B, UPF1, UPF3A, UPRT, USP2, USP21, VASH1, VAV2, VIM, VPS4B, VWCE, WDR11, WEE1, WEE2, WNK3, WNK4, WWC1, WWP1, XPO1, XPO4, XPO5, YTHDF1, YWHAE, YWHAG, YWHAQ,
YWHAZ, ZAR1L, ZBP1, ZCCHC3, ZMYND10, ZNRF4, ZRANB1

Genes annotated directly: located in, IEA | colocalizes with, IEA (5):
- ID2 (inhibitor of DNA binding 2)
- NCAPD2 (non-SMC condensin I complex subunit D2)
- BST2 (bone marrow stromal cell antigen 2)
- DVL1 (dishevelled segment polarity protein 1)
- MMP14 (matrix metallopeptidase 14)

Genes annotated directly: located in, IEA | part of, IEA (4):
PRMT5, RPGRIP1L, MAF1, QKI

Genes annotated directly: located in, IEA; ISS | is active in, IBA (6):
AANAT FNIP2 MTMR1 MYO1B SNCA STK4

Genes annotated directly: is active in, IEA (43):
- TUBA8 (tubulin alpha 8)
- TAB1 (TGF-beta activated kinase 1 (MAP3K7) binding protein 1)
- RC3H2 (ring finger and CCCH-type domains 2)
- LCK (LCK proto-oncogene, Src family tyrosine kinase)
- SLC1A1 (solute carrier family 1 member 1)
- USP5 (ubiquitin specific peptidase 5)
- USP16 (ubiquitin specific peptidase 16)
- CGAS (cyclic GMP-AMP synthase)
- USP18 (ubiquitin specific peptidase 18)
- TANK (TRAF family member associated NFKB activator)
- A0A5F7ZAL9
- USP38 (ubiquitin specific peptidase 38)
- KCTD10 (potassium channel tetramerization domain containing 10)
- NQO1 (NAD(P)H quinone dehydrogenase 1)
- INPP5D (inositol polyphosphate-5-phosphatase D)
- CARD6 (caspase recruitment domain family member 6)
- GALNT3 (polypeptide N-acetylgalactosaminyltransferase 3)
- NPR2 (natriuretic peptide receptor 2)
- USP14 (ubiquitin specific peptidase 14)
- KLHDC1 (kelch domain containing 1)
- TAB2 (TGF-beta activated kinase 1 (MAP3K7) binding protein 2)
- TIFAB (TIFA inhibitor)
- FXR1 (FMR1 autosomal homolog 1)
- IRS2 (insulin receptor substrate 2)
- DPP8 (dipeptidyl peptidase 8)
- WDR73 (WD repeat domain 73)
- TRMT1 (tRNA methyltransferase 1)
- TSLIG1 (tRNA splicing ligase complex subunit 1)
- FBXO31 (F-box protein 31)
- ORC4 (origin recognition complex subunit 4)
- CUL4A (cullin 4A)
- LATS1 (large tumor suppressor kinase 1)
- GZMB (granzyme B)
- MVD (mevalonate diphosphate decarboxylase)
- EIF4EBP2 (eukaryotic translation initiation factor 4E binding protein 2)
- UBL7 (ubiquitin like 7)
- ABCC9 (ATP binding cassette subfamily C member 9)
- FBXO28 (F-box protein 28)
- GZMA (granzyme A)
- TAX1BP1 (Tax1 binding protein 1)
- NT5C2 (5'-nucleotidase, cytosolic II)
- UCMA (upper zone of growth plate and cartilage matrix associated)
- TRIM8 (tripartite motif containing 8)

Genes annotated directly: located in, IEA; ISS (40):
AIF1, AR, BDNF, BRCA1, CD34, CHI3L1, CLEC3B, CRIP1, CYP1A1, EGFR, EIF2S1, EIF4E, EIF4G1, FLCN, FNIP1, GAS6, GPER1, GSTP1, HMGB2, IL1A, KHDC3L, LRTOMT, MIF, MLC1, MME,
MYC, MYD88, NR1I3, PCSK9, PELP1, PPARG, PPIA, RAMP2, SNAP25, SOD1, SRY, TFE3, TGFB1, TP53, ZNHIT3

Genes annotated directly: is active in, IBA; IEA | located in, IEA (13):
- CASP3 (caspase 3)
- HSPA8 (heat shock protein family A (Hsp70) member 8)
- IPO4 (importin 4)
- KPNB1 (karyopherin subunit beta 1)
- MAPK3 (mitogen-activated protein kinase 3)
- OXSR1 (oxidative stress responsive kinase 1)
- PLCB3 (phospholipase C beta 3)
- PSMB1 (proteasome 20S subunit beta 1)
- TRIM23 (tripartite motif containing 23)
- UBA7 (ubiquitin like modifier activating enzyme 7)
- UBR5 (ubiquitin protein ligase E3 component n-recognin 5)
- WWC2 (WW and C2 domain containing 2)
- YRDC (yrdC N6-threonylcarbamoyltransferase domain containing)

Genes annotated directly: located in, IEA | is active in, IBA; IEA (10):
- IKBKB (inhibitor of nuclear factor kappa B kinase subunit beta)
- MAPK9 (mitogen-activated protein kinase 9)
- PIK3CB (phosphatidylinositol-4,5-bisphosphate 3-kinase catalytic subunit beta)
- PRDM1 (PR/SET domain 1)
- SENP7 (SUMO specific peptidase 7)
- SMURF2 (SMAD specific E3 ubiquitin protein ligase 2)
- TRAF2 (TNF receptor associated factor 2)
- TRIM65 (tripartite motif containing 65)
- WWC3 (WWC family member 3)
- YARS1 (tyrosyl-tRNA synthetase 1)

Genes annotated directly: located in, IEA | is active in, IEA; IBA (4):
- PTPN6 (protein tyrosine phosphatase non-receptor type 6)
- PSMB3 (proteasome 20S subunit beta 3)
- UCHL3 (ubiquitin C-terminal hydrolase L3)
- TRIM26 (tripartite motif containing 26)

Genes annotated directly: is active in, IBA | located in, IEA; ISS (12):
FBP1, TRAF6, MX1, CRYAA, CA1, PKP4, STAT1, HSPB8, DSTYK, MAGI2, TRIM15, NR0B1

Genes annotated directly: is active in, IEA | located in, IEA (7):
FBXO41 KAT2B KCNQ1 TRAF7 AMBRA1 SOX4 PAN2

Genes annotated directly: is active in, IBA; IEA (13):
- DENR (density regulated re-initiation and release factor)
- FASN (fatty acid synthase)
- KLHL6 (kelch like family member 6)
- MOB1A (MOB kinase activator 1A)
- NLRP4 (NLR family pyrin domain containing 4)
- PAK4 (p21 (RAC1) activated kinase 4)
- PLEC (plectin)
- ROCK2 (Rho associated coiled-coil containing protein kinase 2)
- TRAF5 (TNF receptor associated factor 5)
- UBR4 (ubiquitin protein ligase E3 component n-recognin 4)
- ULK1 (unc-51 like autophagy activating kinase 1)
- VAV1 (vav guanine nucleotide exchange factor 1)
- ZNRF1 (zinc and ring finger 1)

Genes annotated directly: part of, IEA (12):
CDC5L, CDK1, CHD1, FOS, FXR2, HAS2, HAS3, IL33, NPHP4, PAF1, RGS16, RGS4

Genes annotated directly: is active in, IBA | located in, ISS (4):
GAS2L1, GAS2L2, MT1E, NLRP3

Genes annotated directly: located in, ISS (12):
AKR1C1 ARHGEF15 BGLAP CCL3 CYP4F11 EPHA4 HPGD HPN LILRB1 MAPT MT1G SPOCK1

Shown not to apply (1):
- PM20D2 (peptidase M20 domain containing 2): is active in, IBA

GO term: cytoplasm
The contents of a cell excluding the plasma membrane and nucleus, but including other subcellular structures.
Identifier: GO:0005737
Parent terms: is a cellular anatomical structure; part of intracellular anatomical structure
Child terms with annotated genes: cytoplasmic ubiquitin ligase complex (14); protein phosphatase type 1 complex (20); cytoplasmic exosome (RNase complex) (12); cytoplasmic cyclin-dependent protein kinase holoenzyme complex (2); phagophore assembly site (33); polkadots (2); mitochondrion (1510); vacuole (620); endoplasmic reticulum (1592); endoplasmic reticulum-Golgi intermediate compartment (82); Golgi apparatus (1241); cytosol (3247); eukaryotic translation initiation factor 2 complex (5); eukaryotic translation initiation factor 2B complex (5); eukaryotic translation initiation factor 3 complex (14); eukaryotic translation elongation factor 1 complex (5); nascent polypeptide-associated complex (4); cytoplasmic microtubule (96); neurofilament (5); cell cortex (255); acetolactate synthase complex (1); phosphorylase kinase complex (5); protein farnesyltransferase complex (1); Rab-protein geranylgeranyltransferase complex (4); phenylalanine-tRNA ligase complex (2); eukaryotic translation initiation factor 4F complex (10); sarcoplasm (58); glutamate-cysteine ligase complex (2); translation release factor complex (3); membrane coat (87); SNARE complex (42); SCAR complex (11); PAN complex (2); cytoplasmic vesicle (1743); N-terminal protein acetyltransferase complex (10); mitochondrial cloud (1); Atg12-Atg5-Atg16 complex (6); proteasome storage granule (2); methylosome (10); pICln-Sm protein complex (4); SMN-Sm protein complex (16); Scrib-APC-beta-catenin complex (2); keratohyalin granule (1); cytoplasmic ribonucleoprotein granule (287); UFD1-NPL4 complex (2); microbody (119); glycogen granule (1); RAVE complex (3); contractile muscle fiber (198); multi-eIF complex (1); tricarboxylic acid cycle heteromeric enzyme complex (14); electron transfer flavoprotein complex (2); perinuclear region of cytoplasm (503); signal recognition particle (7); Ski complex (3); germ plasm (22); phagophore (3); histone mRNA stem-loop binding complex (2); FHF complex (5); paraferritin complex (1)
